Set: Zolpidem
Species: Homo sapiens
Database: Harmonizome dataset HMDB Metabolites of Enzymes
Description: An imidazo[1,2-a]pyridine compound having a 4-tolyl group at the 2-position, an N,N-dimethylcarbamoylmethyl group at the 3-position and a methyl substituent at the 6-position. (Chemical Entities of Biological Interest Ontology, CHEBI_10125)
Link: http://www.hmdb.ca/metabolites/HMDB05023
Set type: metabolite
Association: protein-metabolite associations by manual literature curation
Measurement: association by literature curation

Genes (9):
BPNT1, CYP3A4, GABRA1, PSAT1, TALDO1, TSPO, YWHAB, YWHAG, YWHAZ
